Cancer cell, Lung, Neuroendocrine tumor
Homo sapiens, CellMarker 2.0

Cell Ontology: CL:0001064
Papers: Beyond Programmed Death-Ligand 1: B7-H6 Emerges as a Potential Immunotherapy Target in SCLC. Journal of thoracic oncology : official publication of the International 2021 (PMID 33839362)
Tissue: Lung
Condition: Neuroendocrine tumor

Marker genes (1):
- INSM1 (INSM transcriptional repressor 1): experiment (PMID 33839362)
